Organism: Escherichia coli K-12
Source: Gene Ontology annotations
Aspect: biological process
Evidence codes: IDA direct assay; IMP mutant phenotype

Genes annotated directly (4):
- mqsR: involved in, IDA PMID:19690171
- rpsH (30S ribosomal subunit protein S8): acts upstream of or within, IMP PMID:2643112
- chpB (endoribonuclease toxin ChpB): involved in, IDA PMID:12972253
- higB: involved in, IDA PMID:19943910

Further genes annotated to more specific terms (5):
csrA, deaD, nudC, pcnB, rppH

GO term: regulation of mRNA stability
Any process that modulates the propensity of mRNA molecules to degradation. Includes processes that both stabilize and destabilize mRNAs.
Identifier: GO:0043488
Parent terms: is a regulation of RNA stability; is a regulation of mRNA catabolic process
Child terms with annotated genes: mRNA stabilization (3); mRNA destabilization (3)
